# negative regulation of receptor localization to synapse

Organism: Saccharomyces cerevisiae S288C
Source: Gene Ontology annotations
Aspect: biological process
Evidence codes: IMP mutant phenotype

Any process that stops, prevents or reduces the frequency, rate or extent of receptor localization to synapse.

Genes annotated directly (1):
- ERV14 (cornichon family protein): involved in, IMP (occurs in AVA) PMID:24094107

Identifier: GO:1902684
Synonyms: down regulation of receptor localisation to synapse; down regulation of receptor localization to synapse; down-regulation of receptor localisation to synapse; down-regulation of receptor localization to synapse; downregulation of receptor localisation to synapse; downregulation of receptor localization to synapse
Parent terms: is a negative regulation of biological process; is a regulation of receptor localization to synapse
Regulates: negatively regulates receptor localization to synapse
